Organism: Homo sapiens
Source: miEAA, NPInter mature

microRNAs (5):
hsa-miR-7-2-3p hsa-miR-181b-3p hsa-miR-3064-3p hsa-miR-6504-3p hsa-miR-4262

microRNA set: NONHSAG011313
